Set: DG(20:3(8Z,11Z,14Z)/22:1(13Z)/0:0)
Species: Homo sapiens
Database: Harmonizome dataset HMDB Metabolites of Enzymes
Link: http://www.hmdb.ca/metabolites/HMDB07493
Set type: metabolite
Association: protein-metabolite associations by manual literature curation
Measurement: association by literature curation

Genes (120):
CIT, LIPC, PNLIPRP3, PCYT1A, STAC2, PLCE1, CDS2, LIPE, ARHGEF2, TNS2, CDC42BPB, CHN2, PLCB4, CDC42BPG, TRPC3, DGAT2L6, AKAP13, DGAT1, PNLIPRP1, MOGAT1, DAGLA, LIPG, LPL, AWAT1, PRKCI,
ARHGEF28, DGKB, DGKE, PLPP2, DGKG, VAV1, LIPF, PLCZ1, MOGAT2, RASGRP1, PLCH1, DGKI, CDIPT, DGKQ, VAV3, PLCD1, RASGRP2, PRKCE, PGS1, UNC13B, RASGRP4, DGAT2, PLPP1, TRPC7, DEF8,
PLCH2, PLCB1, PRKD1, PLEKHM1, RASSF5, KSR2, DGKZ, UNC13C, PLPP3, KSR1, PRKCZ, MYO9B, PNLIP, PNPLA3, ARAF, GMIP, PRKCD, PRKD3, PNLIPRP2, CEL, RASSF1, GAL3ST1, PLCG1, PLCD4, PRKCG,
MOGAT3, PRKCB, TRPC6, AGK, PITPNM1, UNC13A, CHN1, PLCG2, MYO9A, DGKH, STAC, DGKA, PNPLA4, PRKCQ, DGKD, PRKCH, PRKCA, PRKD2, ARHGAP29, PNPLA2, PLEKHM3, SGMS1, ROCK2, BRAF, PLCD3,
RACGAP1, AWAT2, SNTG1, PLEKHM1P1, DAGLB, ROCK1, RASGRP3, CDC42BPA, PDZD8, RAPGEF2, PLCB3, CHPT1, VAV2, STAC3, DGKK, SGMS2, ARHGAP45, PLCB2, RAF1, CDS1
